Gene set: PMC3145766-pone.0022856.s007.xlsx-Down-reg-overrep-bp-BINGO-Unnamed 170
Species: Homo sapiens
Database: Enrichr library Rummagene signatures
Study: PMC3145766
Set type: gene sets mined from supplementary tables of open-access papers
Resource: https://rummagene.com/

Labelled down (10):
FUT8, TET1, POLR3C, MGST1, IQGAP1, SRSF2, RNF135, MFGE8, FGF2, SYNE2
